Organism: Homo sapiens
Source: MSigDB 2026.2.Hs, GO biological process

Members (60):
LILRB1 CCL3 IL17A IL23R TMEM64 GPR137B ZNF675 EEIG1 CCR1 IL4 CARTPT POU4F1 KISS1 TYROBP TREM2 PPARGC1B TFE3 KISS1R TNFAIP6 LILRB4 IL23A FSTL3 CEBPB MTOR ERFE
CORO1C STAC2 NOTCH2 LTF RPTOR TRAF6 CSF1 TNF PPP3CA PRXL2A TLR4 LILRB3 TNFSF11 TM4SF19 NEDD9 FBN1 GPR55 IL12B CALCA OCSTAMP FBXW7 CAMK4 LRRC17 TNFRSF11A TMEM178A
BGLAP DLK1 IFNG POU4F2 GPR137 UBASH3B TLR3 DUSP18 TCTA MAFB

Gene set: GOBP_REGULATION_OF_OSTEOCLAST_DIFFERENTIATION
regulation of osteoclast differentiation
Exact source: GO:0045670
